Organism: Homo sapiens
Source: Orphanet rare diseases and associated genes

Associated genes (1):
- ITGA7 (integrin subunit alpha 7): disease-causing germline mutation(s), PMID:9590299

Disease: Congenital muscular dystrophy with integrin alpha-7 deficiency
Congenital muscular dystrophy with integrin alpha-7 deficiency is a rare, genetic, congenital muscular dystrophy due to extracellular matrix protein anomaly characterized by early motor development delay and muscle weakness with mild elevation of serum creatine kinase, that may be followed by progressive disease course with predominantly proximal muscle weakness and atrophy, motor development regress, scoliosis and respiratory insufficiency.
Identifier: ORPHA:34520
Parent terms: is a Congenital muscular dystrophy; is a Qualitative or quantitative defects of integrin alpha-7
